Pathway: The Oncogenic Action of D-2-Hydroxyglutarate in Hydroxyglutaric aciduria
Species: Rattus norvegicus
Database: SMPDB, Enrichment Map gene sets
Identifier: SMP0002359
Note: members projected from human orthologs

Genes (26):
- Aco1 (aconitase 1)
- Aco2 (aconitase 2)
- Cs (citrate synthase)
- D2hgdh (D-2-hydroxyglutarate dehydrogenase)
- Dhtkd1 (dehydrogenase E1 and transketolase domain containing 1)
- Dlat (dihydrolipoamide S-acetyltransferase)
- Dld (dihydrolipoamide dehydrogenase)
- Dlst (dihydrolipoamide S-succinyltransferase)
- Fh (fumarate hydratase)
- Gls2 (glutaminase 2)
- Glud1 (glutamate dehydrogenase 1)
- Idh1 (isocitrate dehydrogenase (NADP(+)) 1)
- Idh2 (isocitrate dehydrogenase (NADP(+)) 2)
- Idh3a (isocitrate dehydrogenase (NAD(+)) 3 catalytic subunit alpha)
- Idh3b (isocitrate dehydrogenase (NAD(+)) 3 non-catalytic subunit beta)
- Idh3g (isocitrate dehydrogenase (NAD(+)) 3 non-catalytic subunit gamma)
- L2hgdh (L-2-hydroxyglutarate dehydrogenase)
- Mpc1 (mitochondrial pyruvate carrier 1)
- Pc (pyruvate carboxylase)
- Pdhb (pyruvate dehydrogenase E1 subunit beta)
- Sdha (succinate dehydrogenase complex flavoprotein subunit A)
- Sdhb (succinate dehydrogenase complex iron sulfur subunit B)
- Sdhc (succinate dehydrogenase complex subunit C)
- Sdhd (succinate dehydrogenase complex subunit D)
- Suclg1 (succinate-CoA ligase GDP/ADP-forming subunit alpha)
- Suclg2 (succinate-CoA ligase GDP-forming subunit beta)
